Organism: Danio rerio
Source: Alliance of Genome Resources disease annotations
Evidence codes: IEA electronic annotation

Associated genes (2):
- kif26aa (kinesin family member 26Aa): implicated via orthology, IEA based on KIF26A (Hsa)
- kif26ab (kinesin family member 26Ab): implicated via orthology, IEA based on KIF26A (Hsa)

Disease: complex cortical dysplasia with other brain malformations 11
A complex cortical dysplasia with other brain malformations characterized by dilated ventricles and reduced white matter and associated with axonal developmental defects that has material basis in homozygous or compound heterozygous mutation in the KIF26A gene on chromosome 14q32.
Identifier: DOID:0061142
Synonyms: CDCBM11
Parent terms: is a autosomal recessive disease; is a complex cortical dysplasia with other brain malformations
